Organism: Homo sapiens
Source: Harmonizome dataset Pathway Commons Protein-Protein Interactions
Set type: interacting protein
Association: protein-protein associations from low-throughput or high-throughput protein-protein interaction data
Measurement: association by data aggregation

Genes (127):
NRP1 EIF3B EP300 TSR1 ZCCHC3 CCNL1 CDK11B ZNF717 RRP1B THRAP3 PUM3 SDC2 USP7 H4C6 UBE2C NKAP SPAG9 YBX3 EFCAB14 YAF2 CDK11A MOV10 BRD2 HLF TCOF1
BCORL1 NRF1 H2BC3 NPM1 FBRS RNF2 PIP4K2A PRRC2C ILF3 CCNL2 UBC ESCO2 HSP90AA1 YBX1 SQSTM1 RING1 DCAF7 TRIM9 PRMT1 NOLC1 DEK GTPBP4 GPATCH2 EIF3J RNF111
ALYREF PHC2 PRPF19 PCGF1 ZFR ZC3H18 SAP30BP HIRIP3 CBX8 ARK2N KRI1 CBX4 PIP4K2B NUCLEOLIN BCR HADHB RYBP CBX7 CBX6 PPAN CSNK2A1 BCOR H2BC1 STAU1 PIP4K2C
ZNF687 YTHDC2 MGA CDC5L PCGF6 PNN SDAD1 BCLAF1 H2AC4 NKAPD1 HADHA BMI1 AUTS2 DIMT1 PLRG1 HMGN5 KDM2B CSNK2A2 PDCD11 OGA SETD2 FBL PCGF5 IGF2BP2 DZIP3
BCAS2 GPC4 DGKZ KIF20B COIL IGF2BP1 NOP2 KMT2A NFIL3 FBRSL1 KRR1 CHAMP1 HSP90AB1 CSNK2B RACK1 SAP18 LIG3 LTV1 HAGHL IGF2BP3 NBN CCDC59 PCGF2 ILF2 WDR5
SRRM1 UBR1

Gene set: PCGF3
polycomb group ring finger 3. The protein encoded by this gene contains a C3HC4 type RING finger, which is a motif known to be involved in protein-protein interactions. The specific function of this protein has not yet been determined. [provided by RefSeq, Jul 2008] (NCBI Entrez Gene Database, 10336)
Link: http://www.ncbi.nlm.nih.gov/gene/10336
